# G protein-coupled UDP receptor activity

Organism: Macaca mulatta
Source: Gene Ontology annotations
Aspect: molecular function
Evidence codes: IBA biological aspect of ancestor; IEA electronic annotation

Combining with a nucleotide and transmitting the signal to a heterotrimeric G-protein complex to initiate a change in cell activity, activated by UDP.

Genes annotated directly (1):
- P2RY6 (pyrimidinergic receptor P2Y6): enables, IBA; IEA

Identifier: GO:0045029
Parent terms: is a G protein-coupled pyrimidinergic nucleotide receptor activity
